# GTF2B (general transcription factor IIB)

Organism: Homo sapiens
Source: ChEA3 tissue library, fibroblast
Content: genes co-expressed with the factor in samples of this tissue

Co-expressed genes (300):
SKP1, NDUFV2P1, SF3B6, MMADHC, MDH1, NDUFA12, TMEM14C, TAF9, GABARAPL2, NDUFB3, TMEM126A, PSMA3, SAR1A, NAA20, ARPC3, DAD1, HSPE1-MOB4, MRPL36, TSPYL1, PRDX3, GTF3C6, SMIM26, ATP5F1C, ATP5PF, NDUFV2,
COMMD3, NDUFC1, PSMA6, PSMA1, NDUFS4, CHP1, TMEM230, PSMB3, RP11-113D6.10, WASHC3, NDUFB8, SDHD, PSMA4, CCDC32, COPS4, MYL12B, CDC123, PSMB5, EMC4, TIMM17A, NDUFB9, CAPZA1, DUSP11, MRPL32, SEC22B,
DCTN6, MRPL39, ZNG1B, C1orf56, DYNLT1, CHMP5, PSMB6, ATP5PO, SRP9, PSMB1, SDF2, IAH1, EIF3I, TMEM126B, TMEM60, CFAP36, COMMD8, ATP5PB, SFT2D1, RWDD2B, MTCH2, TMEM179B, OSTC, HIGD1A, NDUFB4,
BET1, NOP10, LSM1, DNAJC3, SDHB, CDC26, ATP6V1D, COX14, TMEM208, TSG101, ATP6V1G1, RNASEK, S100A11, TRIAP1, COMMD3-BMI1, TXNL1, DGUOK, MORF4L1, PSMA5, RP11-572P18.1, RP11-611O2.3, PARK7, CNEP1R1, C6orf62, HIGD2A,
DEDD, OST4, FTL, DECR1, RAB1A, SRI, TMEM128, NDUFAB1, CSNK1A1, SUCLA2, NDUFAF4, ATG3, RP11-49K24.6, BLOC1S2, TXNDC9, ANXA2P1, RP11-64K7.1, TMBIM4, CAPZA2, PDZD11, CCDC28B, MRPL27, CIAO2A, MORF4L2, NEDD8,
EIF1B, PSMG2, MCTS1, RP11-500M8.7, NDUFAF1, MGST1, LSM12, PSMD6, GSKIP, METTL5, YWHAZ, MAPK1IP1L, MRPS24, IFT25, SPCS2P4, LSM10, YAE1, TMEM35B, SPCS1, DPY30, ZFAND6, SEC61B, MRPL22, UBE2B, PPP2R5C,
IFTAP, TMEM263, RNFT1, SYPL1, APOBEC3C, MPC1, NBDY, MPV17, ZMYM5, SDCBP, PSME1, HIKESHI, ATP5MK, NDUFA8, SCFD1, BICC1, CYSTM1, ATRAID, ACTR10, RPL15, TRA2A, ARF4, YPEL5, SKIC8, RP11-288E14.2,
GTF2A2, ETFRF1, SEPTIN7, SLC25A5P1, BSCL2, PAIP2, LAMTOR5, GNG5, PEMT, CDK7, DLD, PIP4K2A, MRPL18, ESD, JKAMP, BOLA3, ATP5MC1, UBB, NFU1, CTTN, COX7A2L, PNKD, PCNP, SSBP1, SRPRB,
DYNLL1, MRPL55, PPP1CB, CACUL1, UFSP2, RARS1, MRPL33, TRAPPC2B, UXT, TMEM14A, MORN2, RPL26L1, ANKRD13C-DT, EMC2, RAB18, MRPS35, MGST3, SRP14, TANK, ANXA2, COQ10B, ANAPC13, STN1, GAPDHP65, SMIM30,
MRPL43, RP4-635E18.9, RP3-461F17.3, RBIS, CIAO2B, SRP54, CIBAR1, UNC50, LAMTOR2, SNX2, CNIH1, TIMM23, PSMC6, POLR1H, RP11-234B24.6, TCEAL8, FAM171B, LINC03124, SMIM20, SLC39A11, TMEM33, TIGAR, MRPS10, GSTP1, ALG8,
PSMB4, SNRPC, MAD2L1BP, BCAS2, PPT1, TOB1, REXO2, TOMM6, ANAPC10, MAP1B, MRPL58, ALG5, CGRRF1, DDX47, SSR4, ZC3H11B, RAP2B, RP11-1018J11.1, DCUN1D1, RPL3P7, PRDX1, PSME2P2, TEFM, UBE4A, AP002962.1,
ROMO1, GOLT1B, WTAP, FRG1, OAT, PDCD4, WDR83OS, COPS8, ERGIC2, VPS26A, ARID5B, SELENOF, MEAF6, PON2, PSMA2, VPS29, CFL2, RPL5P15, GHITM, RARS2, AK6, COPS5, NUDT2, IFT43, NME7
